APTX
Homo sapiens, miEAA, miRTarBase mature

microRNAs (37):
- hsa-miR-1228-3p
- hsa-miR-1281
- hsa-miR-1304-3p
- hsa-miR-1307-3p
- hsa-miR-1343-3p
- hsa-miR-1976
- hsa-miR-2276-3p
- hsa-miR-23a-5p
- hsa-miR-23b-5p
- hsa-miR-24-3p
- hsa-miR-342-3p
- hsa-miR-377-3p
- hsa-miR-383-3p
- hsa-miR-3929
- hsa-miR-4279
- hsa-miR-4284
- hsa-miR-4478
- hsa-miR-4485-5p
- hsa-miR-4638-5p
- hsa-miR-4722-3p
- hsa-miR-485-5p
- hsa-miR-5693
- hsa-miR-660-3p
- hsa-miR-6722-5p
- hsa-miR-6727-3p
- hsa-miR-6741-3p
- hsa-miR-6742-3p
- hsa-miR-6747-3p
- hsa-miR-6783-3p
- hsa-miR-6791-3p
- hsa-miR-6829-3p
- hsa-miR-6852-5p
- hsa-miR-6884-5p
- hsa-miR-6890-3p
- hsa-miR-7977
- hsa-miR-891a-3p
- hsa-miR-939-3p
